Relations of Homo sapiens ZBTB33 in curated interaction databases, through Pathway Commons

ZBTB33 interacts with ADARB1 (BioGRID) [PMID 32433965]; AGPAT1 (HPRD) [PMID 15174051]; AIM2 (IntAct/BioGRID) [PMID 25665578]; AKT1 (BioGRID) [PMID 35851744]; APOA1 (BIND/HPRD) [PMID 15174051, 15543138]; APOC1 (HPRD) [PMID 15174051]; APOC3 (HPRD) [PMID 15174051]; AR (IntAct/BioGRID) [PMID 33640491]; ARHGEF19 (BIND) [PMID 15543138]; ARHGEF7 (IntAct/BioGRID) [PMID 32203420]; ARL16 (BioGRID) [PMID 35844135]; ATM (BIND) [PMID 15543138]; ATP1B1 (BIND) [PMID 15543138]; BGLAP (BIND) [PMID 15543138]; BIRC2 (BIND) [PMID 15543138]; BIRC3 (BIND) [PMID 15543138]; BRD1 (BioGRID) [PMID 31753913]; BRINP2 (BIND) [PMID 15543138]; C1QA (HPRD) [PMID 15174051]; C1QC (HPRD) [PMID 15174051]; C1orf35 (BIND) [PMID 15543138]; CAMKK2 (BioGRID) [PMID 33961781]; CAPN12 (BioGRID) [PMID 33961781]; CAPZB (BioGRID) [PMID 35271311]; CAT (IntAct/BioGRID) [PMID 29568061].
ZBTB33 interacts with CBFA2T3 (BioGRID) [PMID 23251453]; CCDC61 (IntAct/BioGRID) [PMID 26496610]; CCND1 (BIND) [PMID 15543138]; CCNF (BioGRID) [PMID 33729478]; CD82 (BIND) [PMID 15543138]; CDC20 (BIND) [PMID 15543138]; CFL1 (BioGRID) [PMID 35271311]; CHRNB1 (BioGRID) [PMID 33961781]; CIC (BioGRID) [PMID 29844126]; CLPTM1L (IntAct/BioGRID) [PMID 26496610]; CLU (HPRD) [PMID 15174051]; CNMD (HPRD) [PMID 15174051]; COP1 (BIND) [PMID 15543138]; CP (HPRD) [PMID 15174051]; CSRP1 (BIND) [PMID 15543138]; CSTF3 (BIND) [PMID 15543138]; CTCF (BioGRID) [PMID 16230345]; CTNNB1 (BioGRID) [PMID 21670201]; CTNND1 (IntAct/BioGRID/HPRD) [PMID 10207085, 15548582, 15564377, 20382170, 21670201, 22276175 and 5 more]; CTNND2 (BioGRID) [PMID 21070476]; CTSD (BIND) [PMID 15543138]; CTSL (HPRD) [PMID 15174051]; CUL3 (BioGRID) [PMID 35563538]; CYP4A11 (BIND) [PMID 15543138]; DCN (BioGRID) [PMID 26186194].
ZBTB33 interacts with DDB2 (BIND) [PMID 15543138]; DEFA5 (IntAct/BioGRID) [PMID 28514442, 33961781]; DLG2 (BIND) [PMID 15543138]; DNALI1 (BIND) [PMID 15543138]; DNTT (HPRD) [PMID 15174051]; DPH7 (IntAct/BioGRID) [PMID 26496610]; E2F2 (BIND) [PMID 15543138]; EBNA1BP2 (BIND) [PMID 15543138]; EGLN3 (BioGRID) [PMID 26972000]; EHD1 (BIND) [PMID 15543138]; ELAVL1 (BioGRID) [PMID 19322201]; ENPP6 (IntAct/BioGRID) [PMID 26186194, 28514442, 33961781]; EP300 (BioGRID) [PMID 25288747]; FAAH (BIND) [PMID 15543138]; FAM83C (HPRD) [PMID 15174051]; FASLG (BIND) [PMID 15543138]; FBLN5 (BioGRID) [PMID 33961781]; FBXL17 (IntAct/BioGRID) [PMID 27234298, 30190310]; FGA (HPRD) [PMID 15174051]; FGF4 (BIND) [PMID 15543138]; FHL5 (BioGRID) [PMID 26186194]; FLI1 (BIND) [PMID 15543138]; FLRT1 (BIND) [PMID 15543138]; FN1 (HPRD) [PMID 15174051]; FOSL1 (BIND) [PMID 15543138].
ZBTB33 interacts with FOXA3 (IntAct/BioGRID) [PMID 25609649]; FOXB1 (IntAct/BioGRID) [PMID 25609649]; FOXG1 (IntAct/BioGRID) [PMID 25609649]; FOXH1 (IntAct/BioGRID) [PMID 25609649]; FOXM1 (IntAct/BioGRID) [PMID 26496610]; FOXP3 (IntAct/BioGRID) [PMID 25609649]; FOXQ1 (IntAct/BioGRID) [PMID 25609649]; GAL (BIND) [PMID 15543138]; GATA4 (BioGRID) [PMID 35182466]; GATAD2B (BioGRID) [PMID 26186194]; GBF1 (BioGRID) [PMID 31519766]; GOLGA2 (IntAct/BioGRID) [PMID 29568061]; GSDMD (IntAct/BioGRID) [PMID 32296183]; GSTP1 (BIND) [PMID 15543138]; GTF2H1 (BIND) [PMID 15543138]; GYS1 (IntAct/BioGRID) [PMID 32296183]; H2AC20 (BIND) [PMID 15543138]; H2AC25 (BIND) [PMID 15543138]; HBB (BIND) [PMID 15543138]; HBE1 (BIND) [PMID 15543138]; HDAC1 (BioGRID) [PMID 34709266]; HDAC3 (BioGRID) [PMID 14527417]; HIF1AN (IntAct/BioGRID) [PMID 26972000]; HSD17B7 (BIND) [PMID 15543138]; HSPA1A (BioGRID) [PMID 32687490].
ZBTB33 interacts with HSPA1B (BioGRID) [PMID 32687490]; HSPA7 (BioGRID) [PMID 32687490]; HSPA8 (BioGRID) [PMID 32687490]; HUWE1 (BioGRID) [PMID 25147182]; IGF2 (BIND) [PMID 15543138]; IGF2-AS (BIND) [PMID 15543138]; IGFALS (BioGRID) [PMID 33961781]; IGKC (HPRD) [PMID 15174051]; IL17RA (IntAct/BioGRID) [PMID 28514442]; ITGB3BP (BIND) [PMID 15543138]; JUN (BIND) [PMID 15543138]; KAT5 (BioGRID) [PMID 25288747]; KBTBD7 (IntAct) [PMID 30190310]; KCNAB2 (BIND) [PMID 15543138]; KDM1A (BioGRID) [PMID 34709266]; KLF16 (IntAct/BioGRID) [PMID 26496610]; KLHL22 (IntAct/BioGRID) [PMID 28514442]; KPNA2 (BioGRID) [PMID 15564377]; KRT1 (HPRD) [PMID 15174051]; KRT16 (HPRD) [PMID 15174051]; KRT9 (HPRD) [PMID 15174051]; LGALS8 (BIND) [PMID 15543138]; LHX4 (BIND) [PMID 15543138]; LMNA (BioGRID) [PMID 22412018]; LMO1 (BIND) [PMID 15543138].
ZBTB33 interacts with LRRC59 (BioGRID) [PMID 32788342]; LSM1 (HPRD) [PMID 15231747]; MACF1 (HPRD) [PMID 15174051]; MAN1A2 (BIND) [PMID 15543138]; MCL1 (BIND) [PMID 15543138]; MEN1 (BIND) [PMID 15543138]; MIF (BioGRID) [PMID 35271311]; MMP1 (BIND) [PMID 15543138]; MOCOS (HPRD) [PMID 15174051]; MRPL23 (BIND) [PMID 15543138]; MYB (IntAct/BioGRID) [PMID 35140242]; NAA40 (BioGRID) [PMID 33916271]; NCAM1 (BIND) [PMID 15543138]; NCOR1 (BioGRID/HPRD) [PMID 14527417, 36786995]; NLRP1 (HPRD) [PMID 15174051]; NOTCH2 (BioGRID) [PMID 33961781]; NR5A2 (BIND) [PMID 15543138]; NSD2 (BioGRID) [PMID 31248990]; NUDT22 (IntAct/BioGRID) [PMID 32296183]; NUP98 (BIND) [PMID 15543138]; PARP1 (BIND) [PMID 15543138]; PC (BIND) [PMID 15543138]; PCGF6 (BioGRID) [PMID 26186194]; PDE4B (HPRD) [PMID 15174051]; PEX19 (BIND) [PMID 15543138].
ZBTB33 interacts with PFDN4 (IntAct/BioGRID) [PMID 28514442]; PHF21A (BioGRID) [PMID 34709266]; PHLPP1 (BioGRID) [PMID 33397691]; PI4KB (BIND) [PMID 15543138]; PINK1 (BIND) [PMID 15543138]; PIP (BioGRID) [PMID 33961781]; PIP5K1A (BIND) [PMID 15543138]; PLEKHA4 (BioGRID) [PMID 31091453]; PLEKHB1 (BIND) [PMID 15543138]; PLPP3 (BIND) [PMID 15543138]; PML (BioGRID) [PMID 34795231]; POGZ (BIND) [PMID 15543138]; POLR3G (HPRD) [PMID 15174051]; PRCP (BIND) [PMID 15543138]; PRPS2 (BioGRID) [PMID 33961781]; PSEN2 (BIND) [PMID 15543138]; PSMB4 (BIND) [PMID 15543138]; PSMD4 (BIND) [PMID 15543138]; PTGS2 (BIND) [PMID 15543138]; PTPN5 (HPRD) [PMID 15174051]; PYGM (BIND) [PMID 15543138]; QDPR (HPRD) [PMID 15174051]; RABEPK (HPRD) [PMID 15174051]; RAD54L (BIND) [PMID 15543138]; RASGRP2 (BIND) [PMID 15543138].
ZBTB33 interacts with RBL1 (BIND) [PMID 15543138]; RCOR1 (BioGRID) [PMID 34709266]; RELA (BIND/BioGRID) [PMID 15543138, 26183023]; RFX5 (BIND) [PMID 15543138]; RGS4 (BIND) [PMID 15543138]; RHOH (BioGRID) [PMID 27574848]; RNF169 (IntAct) [PMID 21252943]; RNF4 (BioGRID) [PMID 29180619]; RNF41 (BioGRID) [PMID 29560723]; RRM1 (BIND) [PMID 15543138]; S100A4 (BIND) [PMID 15543138]; SAFB2 (HPRD) [PMID 15174051]; SAMD13 (BIND) [PMID 15543138]; SELENBP1 (BIND) [PMID 15543138]; SERTAD3 (HPRD) [PMID 15174051]; SETDB1 (BioGRID) [PMID 27732843]; SETX (HPRD) [PMID 15174051]; SF1 (BIND) [PMID 15543138]; SF3B1 (IntAct/BioGRID) [PMID 26496610]; SFN (BioGRID) [PMID 35851744]; SGF29 (IntAct/BioGRID) [PMID 26496610]; SHC1 (BIND) [PMID 15543138]; SLC1A2 (BIND) [PMID 15543138]; SLC2A5 (BIND) [PMID 15543138]; SLC3A2 (BIND) [PMID 15543138].
ZBTB33 interacts with SLC6A5 (BIND) [PMID 15543138]; SLFN11 (BioGRID) [PMID 33536335]; SMC5 (IntAct) [PMID 36373674]; SNX27 (BIND) [PMID 15543138]; SPI1 (BIND) [PMID 15543138]; SPRR1A (BIND) [PMID 15543138]; SUMO2 (IntAct/BioGRID) [PMID 19394292, 32296183, 32786267]; SUMO3 (IntAct/BioGRID) [PMID 32296183]; SYT8 (BIND) [PMID 15543138]; TBX5 (BioGRID) [PMID 35182466]; TCF7L2 (BioGRID) [PMID 21670201]; TCN1 (BIND) [PMID 15543138]; TIPARP (BioGRID) [PMID 35439318]; TLK2 (IntAct) [PMID 33323470]; TMEM41B (BIND) [PMID 15543138]; TNFSF18 (BIND) [PMID 15543138]; TNS3 (HPRD) [PMID 15174051]; TP53 (BioGRID) [PMID 25288747, 26183023, 34795231]; TP53BP2 (BIND) [PMID 15543138]; TRAF5 (BIND) [PMID 15543138]; TREH (HPRD) [PMID 15174051]; TRIM10 (BioGRID) [PMID 26186194]; TRIM28 (BioGRID) [PMID 36252888]; TRIM5 (BIND) [PMID 15543138]; TRIM58 (BIND) [PMID 15543138].
ZBTB33 interacts with TRIM6 (BIND) [PMID 15543138]; TRIML2 (IntAct/BioGRID) [PMID 26496610, 28514442, 32296183, 33961781]; TRMT10A (IntAct/BioGRID) [PMID 26496610]; TRPV5 (BioGRID) [PMID 26186194]; TSPAN32 (BIND) [PMID 15543138]; TTR (HPRD) [PMID 15174051]; TUBG1 (IntAct/BioGRID) [PMID 29568061]; TUFT1 (BIND) [PMID 15543138]; TXNDC2 (HPRD) [PMID 15174051]; TXNIP (BioGRID) [PMID 27437069]; UVRAG (BIND) [PMID 15543138]; VPS72 (BIND) [PMID 15543138]; VWCE (IntAct/BioGRID) [PMID 28514442, 33961781]; WDR48 (IntAct/BioGRID) [PMID 19615732]; WEE1 (BIND) [PMID 15543138]; WWOX (IntAct/BioGRID) [PMID 28514442, 33961781]; XAGE1A (IntAct/BioGRID) [PMID 28514442]; XAGE1B (IntAct/BioGRID) [PMID 28514442]; XPR1 (BIND) [PMID 15543138]; XRCC6 (BioGRID) [PMID 30585729]; YWHAE (BioGRID) [PMID 35851744]; YWHAG (BioGRID) [PMID 35851744]; YWHAZ (BioGRID) [PMID 35851744]; ZNF576 (IntAct/BioGRID) [PMID 28514442, 33961781]; ZNF687 (BIND) [PMID 15543138].
ZBTB33 interacts with ZPR1 (BIND) [PMID 15543138].
ZBTB33 is in a complex with CORO2A (CORUM) [PMID 14527417]; GPS2 (CORUM) [PMID 14527417]; HDAC3 (CORUM) [PMID 14527417]; KDM4A (CORUM) [PMID 14527417]; KIF11 (CORUM) [PMID 14527417]; NCOR1 (CORUM) [PMID 14527417]; TBL1X (CORUM) [PMID 14527417]; TBL1XR1 (CORUM) [PMID 14527417]; TRIM33 (CORUM) [PMID 14527417].